Organism: Rattus norvegicus
Source: Rat Genome Database disease ontology annotations
Evidence codes: ISO sequence orthology; ISS sequence or structural similarity

Genes annotated directly (9):
- Ep300 (EP300 lysine acetyltransferase): ISO from CTD; ISO from OMIM; ISO from ClinVar PMID:10700188; 3 more
- Crebbp (CREB binding lysine acetyltransferase): ISO from CTD; ISO from OMIM; ISO PMID:10673499; 3 more
- Srl (sarcalumenin): ISO from ClinVar PMID:15706485
- Ubald1 (UBA-like domain containing 1): ISO from ClinVar PMID:12114483
- Pam16 (presequence translocase associated motor 16): ISO from ClinVar PMID:12114483
- Adcy9 (adenylate cyclase 9): ISO from ClinVar PMID:15706485
- Rogdi (rogdi atypical leucine zipper): ISO from ClinVar PMID:12114483
- Xpnpep3 (X-prolyl aminopeptidase 3): ISO from ClinVar PMID:15706485
- Rbx1 (ring-box 1): ISO from ClinVar PMID:28492532

Further genes annotated to more specific terms (3):
Asxl1, Kmt2a, Kmt2d

Disease: Rubinstein-Taybi syndrome
A syndrome characterized by short stature, moderate to sever intellectual disability, distinctive facial features and broad thumbs and first toes.
Identifier: DOID:1933
Synonyms: broad thumb-hallux syndrome; broad thumbs and great toes, characteristic facies, and impaired intellectual development; broad thumbs and great toes, characteristic facies, and mental retardation; CREBBP-RELATED CONDITION; CREBBP-RELATED DISORDER; RSTS
Parent terms: is a autosomal dominant disease; is a chromosomal deletion syndrome; is a intellectual disability; is a dysostosis; is a Multiple Abnormalities; is a Craniofacial Abnormalities
Child terms with annotated genes: Rubinstein Taybi like Syndrome (3)
